# duodenal gastrinoma

Organism: Rattus norvegicus
Source: Alliance of Genome Resources disease annotations
Evidence codes: IEA electronic annotation

Associated genes (1):
- Men1 (menin 1): implicated via orthology, IEA based on MEN1 (Hsa)

Identifier: DOID:7959
Synonyms: duodenal gastrin-producing neuroendocrine tumor; duodenal G-cell gastrin producing tumor; gastrinoma of duodenum; malignant duodenal gastrinoma
Parent terms: is a duodenum cancer; is a small intestine neuroendocrine neoplasm; is a gastrinoma
